gluconeogenesis
Escherichia coli K-12, Gene Ontology annotations

The formation of glucose from noncarbohydrate precursors, such as pyruvate, amino acids and glycerol.

Identifier: GO:0006094
Synonyms: glucose biosynthesis; glucose biosynthetic process
Parent terms: is a glucose metabolic process; is a hexose biosynthetic process
Aspect: biological process
Evidence codes: IBA biological aspect of ancestor; IEA electronic annotation; IMP mutant phenotype; TAS traceable author statement

Genes annotated directly (11):
- fbaA (fructose-bisphosphate aldolase class II): involved in, IBA
- pck (phosphoenolpyruvate carboxykinase (ATP)): acts upstream of or within, IMP PMID:4370531; TAS PMID:6986370 | involved in, IEA; IBA
- ppc (phosphoenolpyruvate carboxylase): acts upstream of or within, IMP PMID:22522319 | involved in, IBA
- yggF (fructose 1,6-bisphosphatase YggF): involved in, IEA; IBA
- tpiA (triose-phosphate isomerase): acts upstream of or within, IMP PMID:11947134 | involved in, IBA; IEA
- pgi (glucose-6-phosphate isomerase): involved in, IEA; IBA
- ppsA (phosphoenolpyruvate synthetase): acts upstream of or within, IMP PMID:4383555 | involved in, IBA; IEA
- pgk (phosphoglycerate kinase): involved in, IBA
- maeA (malate dehydrogenase (oxaloacetate-decarboxylating)): acts upstream of or within, IMP PMID:11815613
- glpX (fructose-1,6-bisphosphatase 2): involved in, IEA; IBA
- fbp (fructose-1,6-bisphosphatase 1): acts upstream of or within, IMP PMID:4284917 | involved in, IBA; IEA

Genes annotated directly: involved in, IEA (4):
- gpmA (2,3-bisphosphoglycerate-dependent phosphoglycerate mutase)
- sdaA (L-serine deaminase I)
- sdaB (L-serine deaminase II)
- tdcG (L-serine deaminase III)
